PMC8925074-13073 2022 1036 MOESM10 ESM.xlsx-IR T2D-GENE INSR
Homo sapiens, Enrichr library Rummagene kinases

Study: PMC8925074
Set type: gene sets mined from supplementary tables of open-access papers
Resource: https://rummagene.com/

Genes (44):
ABO, AOC1, AP3S2, APIP, CDKN2C, CEP68, COBLL1, CTRB1, CTRB2, DCUN1D4, EPC2, FAM13A, FGFR1, FGFR4, G6PC2, HMG20A, HMGB1, HPGDS, INHBB, ITGB6, KDM4B, KLF14, LPL, MAP2K7, METAP2,
NUP133, NUS1, PCDH17, PCSK1, PDGFC, PIGZ, PLEKHA1, PNPLA3, REPS1, RYBP, SEC31A, SIX3, SLC12A8, SLC22A3, SLC2A2, UBE3C, USP48, WFS1, ZBTB20
